Phenotype: abnormal club cell morphology
Species: Mus musculus
Database: Mouse Genome Informatics, Mammalian Phenotype annotations of single-gene genotypes
Description: any structural anomaly of the rounded, club-shaped, nonciliated cell protruding between ciliated cells in bronchiolar epithelium, believed to be secretory in function
Identifier: MP:0010809
Synonyms: abnormal bronchiolar exocrine cell morphology; abnormal Clara cell morphology
Parent terms: is a abnormal bronchiole epithelium morphology
Child terms with annotated genes: increased club cell number (2); decreased club cell number (2)

Genes whose perturbation gives this phenotype (5):
- Crh (corticotropin releasing hormone): Crh<tm1Maj>/Crh<tm1Maj> PMID:9922208
- Cby1 (chibby family member 1, beta catenin antagonist): Cby1<tm1Ktkm>/Cby1<tm1Ktkm> PMID:21049041
- Hikeshi (heat shock protein nuclear import factor): Hikeshi<1R>/Hikeshi<1R> PMID:16157679
- Crb3 (crumbs family member 3): Crb3<tm1.2Bmar>/Crb3<tm1.2Bmar> PMID:24164893
- Mmp14 (matrix metallopeptidase 14 (membrane-inserted)): Mmp14<tm1Hbh>/Mmp14<tm1Hbh> PMID:15739229

Further genes annotated to more specific terms (4):
- Hes1 (hes family bHLH transcription factor 1)
- Lipa (lipase A, lysosomal acid type)
- Thbs1 (thrombospondin 1)
- Wfdc2 (WAP four-disulfide core domain 2)
